Organism: Homo sapiens
Source: Harmonizome dataset COMPARTMENTS Text-mining Protein Localization Evidence Scores 2025
Set type: cellular component
Association: protein-cellular component associations from automated text-mining of biomedical literature
Measurement: association by text-mining

Genes (1000):
BECN1 ATG5 SQSTM1 MAP1LC3B ATG7 ATG12 ULK1 METAP1 MTOR GABARAPL1 GABARAPL2 ATG16L1 ATG3 LAMP1 MAP1S ATG14 ATG13 RB1CC1 MAP1B TFEB PIK3C3 LAMP2 PIK3R4 STX17 UVRAG
ATG10 MAP1LC3A ATG101 GABARAP ATG4B CTSD NBR1 CALCOCO2 AKT1 BCL2 AMBRA1 CD300C PINK1 BNIP3 PIK3CG PIK3CB CLSTN1 PIK3CA SNAP29 WIPI1 CASP3 WIPI2 ULK2 OPTN CTSB
RUBCN RPS6KB1 GAPDH VAMP8 BNIP3L ZFYVE1 PRKN ANXA5 CTSS TP53 EPG5 ATG4D HSPA8 ATG4A ATG4C DNAH8 MAP1LC3C IRGM BAX IL1B ATG9A SIRT1 RPTOR TSC2 FUNDC1
BCL2L1 FOXO3 DRAM1 PXDNL RAB5A PLEKHM1 BECN2 SNCA CYCS CASP8 FBF1 TOMM20 RHEB MCOLN1 SLC6A4 IL6 TNF CASP9 PARP1 INS FYCO1 TAX1BP1 EIF4EBP1 TBK1 PTEN
VMP1 HDAC6 CASP1 CTSL MFN2 EIF2AK3 HSPA5 TFE3 HIF1A IFNG ATG2A VAMP7 APP ATG2B STK11 RAB7A EGFR WDR45 PPARGC1A ATF6 WDFY3 ATP12A ATP4A ERN1 NFE2L2
KEAP1 MAPK8 ATG9B NCOA4 DAPK1 FOXO1 DNM1L JUN NRBF2 STAT3 TGFB1 TLR4 MCL1 RETREG1 MYC CAMKK2 TECPR1 EEA1 SH3GLB1 IL18 EIF2S1 SPG11 HSPA4 MAPK3 TRAF6
PIKFYVE CD4 FIS1 GSK3B VDAC1 TNFRSF8 RIPK1 ZFYVE26 VPS39 XBP1 HSP90AA1 CD8A MFN1 HMGB1 BCL2L11 VCP HMOX1 ATP13A2 RPS6KB2 HSP90AB1 TARDBP PSEN1 RIPK3 MLKL LRRK2
EIF2AK2 RAB11A NFKB1 CHMP2B SOD1 SCGB1D1 DAPK2 BAG3 PARL NOD2 IL10 AKT1S1 DDIT3 MLST8 NPC1 ATG16L2 COX4I1 CTNNB1 YKT6 EGF IFNB1 LGALS8 VPS18 CCL2 SESN2
MAPT RICTOR PRICKLE1 STX7 DAPK3 FADD DNTT GPX4 SMPD1 SIRT3 POTEF ATF4 DEPTOR CCND1 TRIM16 APAF1 ZKSCAN3 PRKAA2 VTI1B IL1A RAB24 IRF3 IGF1 PNPLA2 TLR2
SRC MYD88 ATM BCL2L13 CXCL8 TFRC PARK7 TFAM VPS11 AGFG1 RIGI WDR45B ARL5B SMCR8 CGAS APOE CFLAR PMAIP1 CASP7 DDIT4 VPS35 TBC1D2 VPS16 RTL10 GSDMD
PPARG PRKAA1 BANF1 CD274 ERBB2 TLR9 CANX PPARA VPS4A MAVS RAB2A PGAM5 RAB10 UBQLN2 ARL8B CDKN2A VPS33A LGALS4 IFNA1 USP30 MFF PLIN2 PI3 HDAC9 GBA1
ESR1 GLB1 CTRL SMURF1 MTMR14 CCPG1 CYBB SYNGAP1 CREB1 RPS6 CD63 SNAPIN FTH1 PHB2 LGALS3 TLR3 FASLG SEC62 STUB1 RAB1A LYG2 CALR MCOLN3 MMP9 DRAM2
DNM2 RAB8A TLR7 STAT1 HSPB8 DIRAS3 PIRT BRAF MAPK1 ESX1 BACE1 MITF SOD2 RAB33B TOLLIP IL4 FZR1 TNFRSF10B MUL1 ABL1 SPNS1 BRCA1 TNFRSF1A EI24 KIF5B
AGXT XIAP CLN3 SCARB2 JAK2 AIM2 LMNB1 CUL3 ITPR1 LRPAP1 GPX3 GPX2 SESN1 BDNF ATXN3 WHAMM TCHP EVA1A RRAGC GORASP2 LAPTM4B NUPR1 BIRC5 USP13 IRS1
SLCO6A1 FIG4 GPX7 GPX8 RAB8B TSC1 NQO1 WDR41 IL2 RRAGA DIABLO ULK3 EIF2AK4 GPX5 ATXN3L MDM2 TNFSF10 FN1 LRSAM1 GPX6 IL17F FKBP8 HSPB1 CDK4 ANXA8L1
CSF3 CDPF1 GPT H3-3B H3C7 H3C13 DNAJB1 MAP2K1 IKBKB H3-5 H3-4 IGF2R TBC1D15 H3-7 RAB26 CAV1 NFKBIA ITPR3 TEX264 GLIPR2 CD44 FKBP1A PLEK HSPB3 PCSK1
TIGAR GCG RRAGD INSR PKM PLEK2 NPC2 FBXO32 IFIH1 RTN3 TSG101 PLIN1 MAP1LC3B2 PTK2 TRAT1 TP53INP2 CIDEB CALM3 BBC3 NOD1 CSF2 MAP3K5 ACSL4 FUS CDK2
RUBCNL TNFRSF10A TRADD GBP1 CALML3 CALML6 CALML4 CALML5 ATL3 E2F1 PPT1 NLRC4 SCARB1 PRKACB TMEM175 MYH14 RABIF GOLGA2 DENR GOLPH3 CHMP2A TBC1D25 MTMR3 TFEC EIF4E
PRKACG GFAP FTL RAB18 RBFOX3 PSEN2 IGF1R NLRP1 MARCHF5 PTGS2 BAG1 BCL2L2 BAK1 AUP1 GRN TPCN2 DCTN1 NEDD4 MMP2 CCL5 CDKN1B PLIN3 PTPRC UBQLN1 ATP6V1A
ERVW-1 CXCL10 CDK1 SLC2A1 SREBF1 HDAC10 CHUK IL13 SLC66A1 USP14 LEP RRAGB SIRT2 SNAP23 AIF1 MAPK14 TYRP1 RHOT1 COX8A ENDOG CXCR4 RAB29 SPHK1 CLCN7 PCNA
CCNB1 RAB9A MAPK9 RAB39B CLEC16A ADIPOQ SNAI1 ITGAM TRIB3 RHOA RIPK2 PLP2 LIPE PI4KB TBC1D14 PROM1 EP300 CCZ1B SLC7A11 SNX4 TMEM41B MMUT SNX5 ATP6V1H OGA
RAB27A SEC22B VAC14 PRKAB1 CD40 HSPB2 SHISA5 NOX4 ASAH1 IFNAR1 HSP90B1 TECPR2 SOX2 BIRC2 FOXP3 HTRA2 PPIF CD36 IRF7 TH CFTR ACTA1 CDK5 GSDMA NOTCH1
USP15 SFTPA2 SLC38A9 SIRT6 P2RX7 VAMP3 TRIM63 VAPB MED12 SGK1 PLEKHM2 TRAF3 STX4 HOOK2 VAPA NUBP2 FLCN EPAS1 CHAMP1 ERVFRD-1 CCNL2 GBP7 SLTM KLHL20 KDR
CASP6 CTLA4 NLRP4 RAB7B ERV3-1 CDH2 ZUP1 NGF PDIA3 AP5Z1 RELA CD68 NANOG CISD2 RAB35 OSBP ICAM1 CTSK CTSC CASP4 FGF21 ACE2 CD34 MGAM TNFSF11
CSF1 ATP6V0A1 MAPK8IP1 SLC3A2 RAB4A MCU PYCARD CD86 C1D HMGCR TXNIP RUNX2 PRNP SLC40A1 PRKCA NFE2 HDAC2 CYLD PIP5K1B ST13 RAB32 MIEF2 SDHC MAP3K7 CAPN1
POU5F1 HRAS TBC1D5 DGAT1 IGDCC3 SYNJ1 CCNA2 IKBKG PECAM1 PDCD1LG2 AGER GOPC EFNA5 ATP6AP2 TRIM21 RAB12 ACE PICALM CDK6 NR1H4 KIT RAP2B TINAGL1 ABCA1 TRIM5
ESRRA SERPINA1 TMEM106B SREBF2 HDAC1 IREB2 VPS4B STING1 TREM2 LDHA LMNA NES JAK1 RNF5 ARF1 MAPKAP1 SLC11A2 CASP10 GSDME VPS29 PDCD1 PRSS57 CSTB HSPA9 XPO1
BTK INPP5K NRF1 CERS1 IRF1 GSR TOMM40 DHX58 DNPEP STX8 ABCB1 SMAD3 MAPK8IP3 PRKCD LCN2 MADD LAMTOR1 TBC1D17 CALCOCO1 ISG15 CTTN SLC2A4 IL22 STBD1 PFKFB3
SPHK2 CXCL12 CAPN2 CASP2 BLOC1S1 PSMD5 CDC42 CARM1 USP19 CTSF PMCH GJA1 PNPLA5 MARCHF8 SIGMAR1 S100A9 VPS26A CXCL1 CHEK1 NANOS2 TAB2 ITGAX ANXA2 HGS TUFM
THY1 RPS6KA1 TJP1 TP53INP1 TGOLN2 FOS KAT2B MMP13 TMEM74 LPCAT3 EDEM1 CD81 MON1A TRIM23 IL33 LPIN1 H2AX TYRO3 PHLPP1 NUFIP1 ARIH1 RAB1B ALS2 GZMB GATA4
RALB MAP4K3 SMAD4 SIRT7 ATP6V0C SIRT5 ARF6 KCTD11 SNX1 FOXO4 NAMPT ROCK1 TM9SF1 UCP2 PIP4P1 PCSK9 LAP3 USP8 FASN HSPA1B FGF7 PANX1 UBQLN4 HCLS1 IDE
UGCG FLT3 VCAM1 SNAP25 NANOS3 KLF4 ATP6AP1 CCN2 CTNS AKT2 ESR2 MEFV MIURF SHH DGAT2 RB1 SMAD2 PGK1 PRKDC TMEM59 SSX2 MRC1 BIRC3 VCL MCOLN2
PSMD4 TLR8 CLTC CHEK2 CXXC1 MIA3 KAT2A DOK1 RAB6A AMFR CD80 ALK ATP6V1B2 SPAG9 CLN6 COX4I2 SNX14 MMP3 DICER1 TCF7L2 EZH2 IKBKE PEX5 TPCN1 CCL3
CD40LG ELAVL1 NPPA NIPSNAP1 NLRX1 SPTLC3 MPO NRAS GCLC STAT2 ARF3 MMP10 ATF3 NKRF TMEM192 RUFY4 LIN9 B2M ZNF395 CD9 FGF18 UBA1 DDX53 BORCS6 CD19
DNM1 PRKD1 CLCN3 BID HDAC3 KAT8 CD38 SNX2 LOX CCNA1 WDFY1 RAB23 PTPN13 NTRK1 DFFB FCGR3B CTSZ ZFYVE27 DNASE2 EEF2K LLGL1 FGF10 SOCS1 STX16 SYT7
PDGFRB STEAP3 ATP6V1D MGLL EGR1 PHGDH HPRT1 USP35 UBE2S STAT6 TOM1 TXNRD1 SERPINA4 FGF8 TBP ARL8A FGF9 OCLN LMNB2 PPP1R15A CERS2 STK4 BST2 RAB3GAP1 BSCL2
LOC124905743 XDH IST1 IDH1 FGF17 CD24 BIK ETF1 TANK GLS2 RMDN3 RARA VIPR1 PPARGC1B PRKD3 PLIN5 BORCS5 CDKN3 UBE3A PRKCSH BMAL1 FGF5 SH3GL2 IDO1 TERT
FGF4 SH3GL3 RNF103-CHMP3 HAVCR1 BCR BIRC6 BORCS7 ATP6V0D1 ATP6V1C1 FGF22 CD28 ACO1 VPS25 FGF16 ALDH1A1 ZEB1 NPHS1 STX3 AIFM2 AXL SKP1 EDN1 NEDD4L SNAI2 FGF20
BRD4 MYCN MYH6 FGF6 USP6 PGR APOL1 SNX18 CYP2E1 TP53BP2 ALDH2 MGMT ACOD1 PEX3 YWHAQ FGF3 COL1A1 CD46 KL BNIP1 VPS13C NCSTN IL1R1 CLTCL1 STAT5B
NAGLU CSRP1 CD47 CUL1 STARD8 TBKBP1 CLEC7A ACACA ATP6V1E1 ABCG2 CCL4 FBXO7 EHMT2 NTRK2 RAB21 MAN2C1 SIAH1 TRIM31 YAP1 FUT4 BGLAP IMMT DPP4 RAB40AL NPHS2

Gene list: Autolysosome
A type of secondary lysosome in which a primary lysosome has fused with the outer membrane of an autophagosome. It is involved in the second step of autophagy in which it degrades contents with acidic lysosomal hydrolases. (Gene Ontology, GO_0044754)
Link: http://amigo.geneontology.org/amigo/term/GO:0044754
